GO term: guanine salvage
Species: Canis lupus familiaris
Database: Gene Ontology annotations
Description: Any process that generates guanine, 2-amino-6-hydroxypurine, from derivatives of it without de novo synthesis.
Identifier: GO:0006178
Parent terms: is a purine nucleobase salvage; is a guanine biosynthetic process
Aspect: biological process
Evidence codes: IBA biological aspect of ancestor; IEA electronic annotation; ISS sequence or structural similarity

Genes annotated directly (2):
- A0A8I3NBQ2: involved in, IBA; IEA
- HPRT1 (hypoxanthine phosphoribosyltransferase 1): involved in, IEA; ISS; IBA
